# acireductone synthase activity

Organism: Nakaseomyces glabratus CBS 138
Source: Gene Ontology annotations
Aspect: molecular function
Evidence codes: IEA electronic annotation

Catalysis of the reactions:5-methylsulfanyl-2,3-dioxopentyl phosphate + H2O = 1,2-dihydroxy-5-(methylsulfanyl)pent-1-en-3-one + phosphate.

Genes annotated directly (1):
- UTR4 (putative acireductone synthase UTR4): enables, IEA

Identifier: GO:0043874
Parent terms: is a phosphatase activity
